Gene list: Vulvar Lichen Sclerosus
Species: Homo sapiens
Database: Harmonizome dataset DisGeNET Gene-Disease Associations
Link: https://www.disgenet.org/browser/0/1/0/C0022783
Set type: disease
Association: gene-disease associations curated from genetic association studies
Measurement: genetic association by data aggregation from genome-wide association and other genetic association studies

Genes (23):
LGALS7B, IDH1, RBM45, MGMT, HLA-B, CRISP2, RPE65, HLA-A, SPZ1, LGALS7, UVRAG, IRF6, THBS1, CKAP4, HLA-DRB1, TP63, CDKN2A, PRSS55, DCN, CD1A, TP53, DAP, IDH2
